Organism: Mus musculus
Source: Mouse Genome Informatics, Mammalian Phenotype annotations of single-gene genotypes

Genes whose perturbation gives this phenotype (7):
- Axin1 (axin 1): Axin1<Fu-kb>/Axin1<Fu-kb>
- Crb2 (crumbs family member 2): Crb2<tm1Vlcg>/Crb2<tm1Vlcg> PMID:22072575
- Htt (huntingtin): Htt<tm1Szi>/Htt<tm1Szi> PMID:7550343
- Prkci (protein kinase C, iota): Prkci<tm1Ltg>/Prkci<tm1Ltg> PMID:23690951; Prkci<tm1.1Rfar>/Prkci<tm1.1Rfar> PMID:23690951
- Ptk2 (PTK2 protein tyrosine kinase 2): Ptk2<tm1Imeg>/Ptk2<tm1Imeg> PMID:7478517
- Tln1 (talin 1): Tln1<tm1Crit>/Tln1<tm1Crit> PMID:11084655
- Tsix (X (inactive)-specific transcript, opposite strand): Tsix<tm1Enl>/? PMID:11262229

Phenotype: small amniotic cavity
reduced size of the closed space between the embryo and the amnion which contains the amniotic fluid and is formed by the fusion of the parts of the anterior and posterior amniotic folds
Identifier: MP:0012104
Synonyms: decreased amniotic cavity size; reduced amniotic cavity size
Parent terms: is a abnormal amniotic cavity morphology
